ABalppaaap
Caenorhabditis elegans, Alliance of Genome Resources curated wild-type expression

embryonic cell

Identifier: WBbt:0006332
Parent terms: is a embryonic cell

Genes expressed here (2):
- egl-18 (Putative transcription factor egl-18): (Nematoda Life Stage, in situ reporter) PMID:11532911
- elt-6 (Transcription factor elt-6): (Nematoda Life Stage, in situ reporter) PMID:11532911
